Fulvestrant
Homo sapiens, Enrichr library MAGMA Drugs and Diseases

Set type: genes mapped to variants associated with a trait
Resource: https://github.com/nybell/drugsets/tree/main/DATA/GENESETS

Genes (14):
CCNE1 CDK6 CYP1A2 EPHX2 ERBB2 ESR1 ESR2 ESRRA FGFR2 GPER1 PGR PIK3CA PTEN TFPI
